# HNF1B

Organism: Homo sapiens
Source: miEAA, miRTarBase mature

microRNAs (4):
- hsa-miR-215-5p
- hsa-miR-192-5p
- hsa-miR-23a-3p
- hsa-miR-200c-3p
